meiotic attachment of telomere to nuclear envelope
Gallus gallus, Gene Ontology annotations

The meiotic cell cycle process in which physical connections are formed between telomeric heterochromatin and the nuclear envelope, facilitating bouquet formation.

Identifier: GO:0070197
Parent terms: is a chromosome attachment to the nuclear envelope; is a meiotic cell cycle process; part of meiotic telomere tethering at nuclear periphery
Aspect: biological process
Evidence codes: IBA biological aspect of ancestor; IEA electronic annotation

Genes annotated directly (5):
- TERB1 (telomere repeat binding bouquet formation protein 1): involved in, IEA; IBA
- FBXO47 (F-box protein 47): involved in, IEA
- MAJIN (membrane anchored junction protein): involved in, IBA
- A0A8V0ZMC9: involved in, IEA
- SUN1 (Sad1 and UNC84 domain containing 1): involved in, IEA
